RHO GTPases activate PAKs
Rattus norvegicus, Reactome, Enrichment Map gene sets

Identifier: 10185617
Note: members projected from human orthologs

Genes (19):
- Calm3 (calmodulin 3)
- Cdc42 (cell division cycle 42)
- Flna (filamin A)
- Limk1 (LIM domain kinase 1)
- Myh10 (myosin heavy chain 10)
- Myh14 (myosin heavy chain 14)
- Myh9 (myosin, heavy chain 9)
- Myl12b (myosin light chain 12B)
- Myl6 (myosin light chain 6)
- Myl9 (myosin light chain 9)
- Mylk (myosin light chain kinase)
- Nf2 (NF2, moesin-ezrin-radixin like (MERLIN) tumor suppressor)
- Pak1 (p21 (RAC1) activated kinase 1)
- Pak2 (p21 (RAC1) activated kinase 2)
- Pak3 (p21 (RAC1) activated kinase 3)
- Ppp1cb (protein phosphatase 1 catalytic subunit beta)
- Ppp1r12a (protein phosphatase 1, regulatory subunit 12A)
- Ppp1r12b (protein phosphatase 1, regulatory subunit 12B)
- Rac1 (Rac family small GTPase 1)
